Organism: Homo sapiens
Source: miEAA, miRTarBase mature

microRNAs (1):
- hsa-miR-27b-3p

microRNA set: CYP3A4
